Organism: Danio rerio
Source: FishEnrichr library GO Molecular Function 2018
Set type: genes annotated to a Gene Ontology molecular function

Genes (9):
- timp4
- nfrkb (nuclear factor related to kappaB binding protein)
- cradd (CARD and death domain containing adaptor protein)
- timp2b (TIMP metallopeptidase inhibitor 2b)
- timp2a (TIMP metallopeptidase inhibitor 2a)
- adam8a (ADAM metallopeptidase domain 8a)
- bcl10 (BCL10 immune signaling adaptor)
- cast (calpastatin)
- brca2 (BRCA2 DNA repair associated)

Gene set: protease binding (GO:0002020)
